microRNA set: RP11-734I18.1
Species: Homo sapiens
Database: miEAA, NPInter mature

microRNAs (6):
- hsa-miR-190a-5p
- hsa-miR-190b-5p
- hsa-miR-320b
- hsa-miR-320c
- hsa-miR-320d
- hsa-miR-4429
